# ELF3

Organism: Homo sapiens
Source: miEAA, TransmiR Transcription factors precursor

microRNAs (283):
hsa-mir-6773, hsa-mir-593, hsa-mir-6860, hsa-mir-6805, hsa-mir-940, hsa-mir-6752, hsa-mir-581, hsa-mir-6879, hsa-mir-4745, hsa-mir-6844, hsa-mir-6506, hsa-mir-3677, hsa-mir-3191, hsa-mir-562, hsa-mir-2276, hsa-mir-658, hsa-mir-877, hsa-mir-3143, hsa-mir-643, hsa-mir-6856, hsa-mir-3116-1, hsa-mir-26a-2, hsa-mir-3136, hsa-mir-10399, hsa-mir-6757,
hsa-mir-3196, hsa-mir-6837, hsa-mir-4284, hsa-mir-561, hsa-mir-3142, hsa-mir-612, hsa-mir-4499, hsa-mir-6849, hsa-mir-2277, hsa-mir-4453, hsa-mir-2278, hsa-mir-4716, hsa-mir-200c, hsa-mir-3173, hsa-mir-6798, hsa-mir-6801, hsa-mir-141, hsa-mir-4781, hsa-mir-1178, hsa-mir-92b, hsa-mir-6787, hsa-mir-29c, hsa-mir-3155a, hsa-mir-625, hsa-mir-4755,
hsa-mir-548c, hsa-mir-6878, hsa-mir-568, hsa-mir-8072, hsa-mir-544b, hsa-mir-3175, hsa-mir-4765, hsa-mir-5187, hsa-mir-6877, hsa-mir-3161, hsa-mir-6797, hsa-mir-4726, hsa-mir-6781, hsa-mir-4790, hsa-mir-499a, hsa-mir-6753, hsa-mir-548l, hsa-mir-6762, hsa-mir-4729, hsa-mir-12114, hsa-mir-142, hsa-mir-6804, hsa-mir-5091, hsa-mir-3646, hsa-mir-6730,
hsa-mir-582, hsa-mir-4280, hsa-mir-1469, hsa-mir-4789, hsa-mir-21, hsa-mir-4775, hsa-mir-4512, hsa-mir-6732, hsa-mir-6754, hsa-mir-3180-1, hsa-mir-548o-2, hsa-mir-3150a, hsa-mir-4495, hsa-mir-7845, hsa-mir-4514, hsa-mir-624, hsa-mir-8063, hsa-mir-2909, hsa-mir-4295, hsa-mir-151a, hsa-mir-550b-1, hsa-mir-3198-2, hsa-mir-6782, hsa-mir-6833, hsa-mir-3163,
hsa-mir-3128, hsa-mir-4690, hsa-mir-6505, hsa-mir-12119, hsa-mir-1914, hsa-mir-378h, hsa-mir-6770-1, hsa-mir-3159, hsa-mir-550a-3, hsa-mir-3650, hsa-mir-7157, hsa-mir-647, hsa-mir-5689, hsa-mir-29b-2, hsa-mir-6769b, hsa-mir-190a, hsa-mir-4771-2, hsa-mir-3165, hsa-mir-194-2, hsa-mir-6831, hsa-mir-661, hsa-mir-4703, hsa-mir-28, hsa-mir-4796, hsa-mir-1248,
hsa-mir-5697, hsa-mir-454, hsa-mir-4516, hsa-mir-5004, hsa-mir-4640, hsa-mir-580, hsa-mir-425, hsa-mir-6836, hsa-mir-944, hsa-mir-627, hsa-mir-591, hsa-mir-4734, hsa-mir-3614, hsa-mir-6738, hsa-mir-4485, hsa-mir-4736, hsa-mir-548aa-2, hsa-mir-4685, hsa-mir-586, hsa-mir-550a-2, hsa-mir-5699, hsa-mir-942, hsa-mir-4638, hsa-mir-6770-3, hsa-mir-1304,
hsa-mir-4435-2, hsa-mir-3122, hsa-mir-4680, hsa-mir-671, hsa-mir-6889, hsa-mir-6842, hsa-mir-556, hsa-mir-6748, hsa-mir-548z, hsa-mir-548u, hsa-mir-611, hsa-mir-6743, hsa-mir-3140, hsa-mir-6873, hsa-mir-6740, hsa-mir-6851, hsa-mir-6811, hsa-mir-4315-1, hsa-mir-548e, hsa-mir-626, hsa-mir-4728, hsa-mir-7703, hsa-mir-10525, hsa-mir-4450, hsa-mir-1287,
hsa-mir-6876, hsa-mir-6511a-1, hsa-mir-5087, hsa-mir-548s, hsa-mir-3148, hsa-mir-4457, hsa-mir-191, hsa-mir-1204, hsa-mir-4504, hsa-mir-4276, hsa-mir-4753, hsa-mir-1281, hsa-mir-6821, hsa-mir-6802, hsa-mir-571, hsa-mir-6803, hsa-mir-936, hsa-mir-5010, hsa-mir-1229, hsa-mir-6838, hsa-mir-146a, hsa-mir-1237, hsa-mir-4536-1, hsa-mir-6510, hsa-mir-4681,
hsa-mir-186, hsa-mir-4434, hsa-mir-4750, hsa-mir-6165, hsa-mir-548t, hsa-mir-192, hsa-mir-4446, hsa-mir-4645, hsa-mir-874, hsa-mir-3134, hsa-mir-6834, hsa-mir-3157, hsa-mir-6771, hsa-mir-3180-2, hsa-mir-3180-3, hsa-mir-378j, hsa-mir-1234, hsa-mir-8085, hsa-mir-6513, hsa-mir-6721, hsa-mir-619, hsa-mir-939, hsa-mir-6812, hsa-mir-301a, hsa-mir-636,
hsa-mir-6854, hsa-mir-4767, hsa-mir-6780b, hsa-mir-9718, hsa-mir-9986, hsa-mir-3197, hsa-mir-3117, hsa-mir-320a, hsa-mir-555, hsa-mir-4727, hsa-mir-335, hsa-mir-361, hsa-mir-6890, hsa-mir-326, hsa-mir-548at, hsa-mir-5690, hsa-mir-6742, hsa-mir-7109, hsa-mir-5692c-2, hsa-mir-1285-1, hsa-mir-632, hsa-mir-4534, hsa-mir-6786, hsa-mir-4756, hsa-mir-559,
hsa-mir-4642, hsa-mir-1278, hsa-mir-4706, hsa-mir-550a-1, hsa-mir-628, hsa-mir-3133, hsa-mir-4536-2, hsa-mir-553, hsa-mir-4315-2, hsa-mir-608, hsa-mir-4522, hsa-mir-2116, hsa-mir-6799, hsa-mir-6820, hsa-mir-548al, hsa-mir-8059, hsa-mir-584, hsa-mir-659, hsa-mir-6783, hsa-mir-3660, hsa-mir-7112, hsa-mir-6733, hsa-mir-4308, hsa-mir-4654, hsa-mir-155,
hsa-mir-12122, hsa-mir-933, hsa-mir-922, hsa-mir-3195, hsa-mir-4290, hsa-mir-4422, hsa-mir-1236, hsa-mir-12132
